Organism: Homo sapiens
Source: Enrichr library Rare Diseases GeneRIF ARCHS4 Predictions
Set type: genes associated with a disease
Resource: https://www.ncbi.nlm.nih.gov/gene/about-generif

Genes (200):
ABCC1, ABL1, ACTN1, ACTN4, ADAM15, ADGRA2, AKT1, AKT1S1, ANAPC2, ANKRD52, AP3D1, ARFGAP1, ARHGEF17, ATP2B4, ATXN2L, BCAR1, BCL9L, BMP1, CALR, CAPN2, CAPNS1, CAV1, CAVIN1, CCND1, CD151,
CD248, CDC42BPB, CDC42EP1, CENPB, CHPF, CHPF2, CIC, CKAP4, CNOT12, COL16A1, COL18A1, COL4A2, COL5A1, COL6A1, COL6A2, COL6A3, CRIM1, CRTAP, DAPK3, DDR2, DOCK6, DVL1, ECE1, EFEMP2, EHD2,
EIF4G1, EMILIN1, EPAS1, EPHB4, ERF, ERGIC1, EVC, EXT1, FBN1, FKBP10, FLII, FLNA, FLNB, FN1, FRMD6, FSTL1, GALNT2, GANAB, GAS6, GCN1, GIPC1, GPC1, HDAC7, HDLBP, HEG1,
HSPG2, IGFBP4, INF2, INPPL1, INTS1, IRAK1, ITGA3, ITGB1, ITPR3, JCAD, KANK2, KDM5C, KIF1C, KIRREL1, LAMA4, LAMB1, LAMB2, LAMC1, LASP1, LMNA, LOX, LOXL1, LOXL2, LRP1, LRP10,
LRP5, LRRC59, LTBP2, LTBP3, LZTS2, MAFK, MARVELD1, MGAT4B, MINK1, MMP14, MMP2, MOGS, MPRIP, MRC2, MXRA8, MYH9, MYO1C, MYOF, NACC1, NCOR2, NDST1, NFE2L1, NHERF2, NIBAN2, NID1,
NOMO1, NT5E, NTN4, NUCB1, OSMR, P4HB, PALM2AKAP2, PARVA, PCDHGB5, PCNX3, PDGFRB, PIEZO1, PLOD1, PLOD3, PLXNB2, PLXND1, POFUT2, PPP1R12C, PRKCSH, PTPN23, PVR, PXDC1, PXDN, PXN, RAB11FIP5,
RAI1, RCN3, RHBDF1, RP11-958N24.1, RPS6KA4, RRAS, RRBP1, RUSF1, SCAF1, SCARF2, SCRIB, SDF4, SEC61A1, SELENON, SEPTIN9, SERPINH1, SH3PXD2A, SHC1, SKI, SLC12A4, SLC38A10, SLC39A7, SLC4A2, SMAD3, SMTN,
SNX33, SORBS3, SUPT6H, SURF4, SYDE1, SZRD1, TAOK2, TGFBR2, THBS1, TIMP2, TLN1, TMEM184B, TMEM214, TNRC18, TNS2, TPM4, TRAF7, TRAM2, TRIO, UPF1, VASN, WDR1, ZC3H7B, ZDHHC5, ZYX

Set: Lymphangiectasis
